Set: Taste Receptor Cells
Species: Homo sapiens
Database: Enrichr library PanglaoDB Augmented 2021
Set type: marker genes of a cell type
Resource: https://panglaodb.se/

Genes (115):
- TAS1R1 (taste 1 receptor member 1)
- MYO15A (myosin XVA)
- VSTM2A (V-set and transmembrane domain containing 2A)
- AP3B2 (adaptor related protein complex 3 subunit beta 2)
- KCNT1 (potassium sodium-activated channel subfamily T member 1)
- STMN4 (stathmin 4)
- GAD2 (glutamate decarboxylase 2)
- DPP6 (dipeptidyl peptidase like 6)
- CA4 (carbonic anhydrase 4)
- MOG (myelin oligodendrocyte glycoprotein)
- CATSPER2 (cation channel sperm associated 2)
- KCNB1 (potassium voltage-gated channel subfamily B member 1)
- B3GAT1 (beta-1,3-glucuronyltransferase 1)
- PCSK2 (proprotein convertase subtilisin/kexin type 2)
- ZNF493 (zinc finger protein 493)
- TNR (tenascin R)
- FGF13 (fibroblast growth factor 13)
- CADPS (calcium dependent secretion activator)
- GNAT3 (G protein subunit alpha transducin 3)
- GRIA4 (glutamate ionotropic receptor AMPA type subunit 4)
- ACSL6 (acyl-CoA synthetase long chain family member 6)
- PRKCB (protein kinase C beta)
- CACNB2 (calcium voltage-gated channel auxiliary subunit beta 2)
- KCNC2 (potassium voltage-gated channel subfamily C member 2)
- CNDP1 (carnosine dipeptidase 1)
- PMP2 (peripheral myelin protein 2)
- CACNA1E (calcium voltage-gated channel subunit alpha1 E)
- SLC24A2 (solute carrier family 24 member 2)
- CYP46A1 (cytochrome P450 family 46 subfamily A member 1)
- GABRA1 (gamma-aminobutyric acid type A receptor subunit alpha1)
- AMER2 (APC membrane recruitment protein 2)
- NR3C1 (nuclear receptor subfamily 3 group C member 1)
- SLC1A2 (solute carrier family 1 member 2)
- GRIA2 (glutamate ionotropic receptor AMPA type subunit 2)
- MOBP (myelin associated oligodendrocyte basic protein)
- SEZ6L (seizure related 6 homolog like)
- PKD2L1 (polycystin 2 like 1, transient receptor potential cation channel)
- SLC24A4 (solute carrier family 24 member 4)
- SCN3B (sodium voltage-gated channel beta subunit 3)
- C4orf50 (chromosome 4 open reading frame 50)
- CPLX2 (complexin 2)
- ASPA (aspartoacylase)
- SCN1A (sodium voltage-gated channel alpha subunit 1)
- CDH22 (cadherin 22)
- UNC80 (unc-80 subunit of NALCN channel complex)
- PDE1B (phosphodiesterase 1B)
- RBFOX3 (RNA binding fox-1 homolog 3)
- SRRM4 (serine/arginine repetitive matrix 4)
- SV2B (synaptic vesicle glycoprotein 2B)
- NAPB (NSF attachment protein beta)
- KCNQ1 (potassium voltage-gated channel subfamily Q member 1)
- MCF2L2 (MCF.2 cell line derived transforming sequence-like 2)
- FAM135B (family with sequence similarity 135 member B)
- NRXN1 (neurexin 1)
- P2RX7 (purinergic receptor P2X 7)
- ATP1B2 (ATPase Na+/K+ transporting subunit beta 2)
- SCN2B (sodium voltage-gated channel beta subunit 2)
- UNC13C (unc-13 homolog C)
- ADCY2 (adenylate cyclase 2)
- MYT1L (myelin transcription factor 1 like)
- SGSM1 (small G protein signaling modulator 1)
- CACNG2 (calcium voltage-gated channel auxiliary subunit gamma 2)
- TAS2R4 (taste 2 receptor member 4)
- DLGAP2 (DLG associated protein 2)
- WSCD2 (WSC domain sialate O sulfotransferase 2)
- MROH7 (maestro heat like repeat family member 7)
- SLC4A10 (solute carrier family 4 member 10)
- TRPM8 (transient receptor potential cation channel subfamily M member 8)
- GRM4 (glutamate metabotropic receptor 4)
- SEZ6 (seizure related 6 homolog)
- ST8SIA5 (ST8 alpha-N-acetyl-neuraminide alpha-2,8-sialyltransferase 5)
- XKR4 (XK related 4)
- KCNH2 (potassium voltage-gated channel subfamily H member 2)
- CCK (cholecystokinin)
- GNG7 (G protein subunit gamma 7)
- CACNG3 (calcium voltage-gated channel auxiliary subunit gamma 3)
- SYP (synaptophysin)
- ATP2B2 (ATPase plasma membrane Ca2+ transporting 2)
- HTR5A (5-hydroxytryptamine receptor 5A)
- TAS2R20 (taste 2 receptor member 20)
- KCNJ9 (potassium inwardly rectifying channel subfamily J member 9)
- RUNDC3A (RUN domain containing 3A)
- CTNNA2 (catenin alpha 2)
- ACTL6B (actin like 6B)
- OTUD7A (OTU deubiquitinase 7A)
- SSTR2 (somatostatin receptor 2)
- CPNE6 (copine 6)
- FRRS1L (ferric chelate reductase 1 like)
- CHRNB2 (cholinergic receptor nicotinic beta 2 subunit)
- CELF4 (CUGBP Elav-like family member 4)
- SYNPR (synaptoporin)
- SVOP (SV2 related protein)
- CELF3 (CUGBP Elav-like family member 3)
- HCN1 (hyperpolarization activated cyclic nucleotide gated potassium channel 1)
- TCEAL6 (transcription elongation factor A like 6)
- RPH3A (rabphilin 3A)
- CNTNAP5 (contactin associated protein family member 5)
- RPS6KA5 (ribosomal protein S6 kinase A5)
- PROX1 (prospero homeobox 1)
- KCNJ6 (potassium inwardly rectifying channel subfamily J member 6)
- FAM153B (family with sequence similarity 153 member B)
- SCG3 (secretogranin III)
- KCNA2 (potassium voltage-gated channel subfamily A member 2)
- ST8SIA3 (ST8 alpha-N-acetyl-neuraminide alpha-2,8-sialyltransferase 3)
- CACNA1A (calcium voltage-gated channel subunit alpha1 A)
- TAS1R2 (taste 1 receptor member 2)
- ST18 (ST18 C2H2C-type zinc finger transcription factor)
- TAS1R3 (taste 1 receptor member 3)
- CNTN2 (contactin 2)
- MCOLN3 (mucolipin TRP cation channel 3)
- CABP1 (calcium binding protein 1)
- TRPM5 (transient receptor potential cation channel subfamily M member 5)
- SLC7A14 (solute carrier family 7 member 14)
- CACNB4 (calcium voltage-gated channel auxiliary subunit beta 4)
- AMER3 (APC membrane recruitment protein 3)
